PMC4185881 F1
Homo sapiens, Enrichr library PFOCR Pathways 2023

Study: PMC4185881
Set type: genes read from a pathway figure of a published paper
Resource: https://pfocr.wikipathways.org/

Genes (12):
- CD14 (CD14 molecule)
- IRAK1 (interleukin 1 receptor associated kinase 1)
- IRAK4 (interleukin 1 receptor associated kinase 4)
- IRF3 (interferon regulatory factor 3)
- LBP (lipopolysaccharide binding protein)
- MAL (mal, T cell differentiation protein (MAL blood group))
- MYD88 (MYD88 innate immune signal transduction adaptor)
- TAB1 (TGF-beta activated kinase 1 (MAP3K7) binding protein 1)
- TAB2 (TGF-beta activated kinase 1 (MAP3K7) binding protein 2)
- TBK1 (TANK binding kinase 1)
- TLR4 (toll like receptor 4)
- TRAF6 (TNF receptor associated factor 6)
